Organism: Homo sapiens
Source: Harmonizome dataset NURSA Protein Complexes
Set type: protein complex
Association: protein-protein complex associations by identification of protein in complex recovered using IP-MS
Measurement: protein complex by immuno-precipitation followed by mass spectrometry

Genes (215):
DNM2, IGFBP3, PCBP1, UBE2K, TARDBP, MYH6, H2AC7, HSPA9, HDAC1, CLCF1, SEPTIN6, EXOSC1, PARP1, FGB, RPLP0, SEPTIN2, C4B, RBBP7, MYL6, TUBA3E, WDHD1, NPM1, SRRM2, HSP90B1, RPS8,
EHD1, XPO4, KIF11, TRIM28, LYZ, DDX46, RPL7, VAT1, S100A7, NELFB, RABEP2, CAND1, TRIP13, RACGAP1, HCFC1, PCMT1, FEN1, RPL31, MATR3, YWHAG, LARS1, TUBB6, NAT10, NUCLEOLIN, SNRPA1,
RPL27A, ACTB, CCAR2, HSP90AB1, RABGEF1, DDX21, GATAD2B, ALDH7A1, MAP2K7, WRNIP1, RPL19, DYNLL2, CSTA, H2AC8, RPS27A, SMARCC2, CPSF6, CCP110, RPL7A, RFC4, WDR5, RPL12, KPNA5, CHD9, TUBB,
SEPTIN9, SMC2, ME2, CCT4, HNRNPU, UBE2S, PATL1, CORO1B, RPLP1, HSPA1B, HNRNPLL, RUVBL2, AHSA1, PTBP1, EIF4A1, BAIAP3, RPS4X, NUDT21, TUBA1B, DDX39A, SLC4A1AP, SEC16A, RUVBL1, RXRB, ZNF609,
DDX3Y, ACTC1, RPS18, TRIM21, CHD8, RPL3, MLH1, COPS5, LRRC10, SYMPK, INO80D, TOP2B, LARP1B, HNRNPK, CNOT3, DNM1L, RPL14, RPL11, TUBB2A, EIF4A2, NIBAN2, PHC2, RPS19, HSPA5, TUBA1C,
EEF1A2, RIF1, SHCBP1, HSPA1L, COPZ1, TNPO2, TUBB4B, LCP1, CCT7, GTF2IRD2B, H2BC10, EIF4A3, RPLP2, KIF23, SEPTIN7, HSPA8, NDRG1, EPRS1, ARHGEF2, TOP2A, CENPM, PPIB, HELLS, DDX19A, MSH6,
ACTG2, ACTG1, ABCC6, STIP1, USO1, GTSE1, SRF, HSPB1, GCN1, FKBP15, XRCC6, CNOT7, PCBP3, XPO1, KPNB1, DCD, DDX17, RFC3, CNOT1, HSPA2, DSP, SRP14, DDX5, FASN, RFC5,
EHBP1L1, LMNA, DDB1, HSPA6, FHL3, VIM, HSP90AA1, SNRPE, IQGAP1, RAD50, ITGAM, CHD6, NACC1, PLOD3, RALGAPB, DHX9, EEF1A1, SMC3, BANP, PLOD1, PFKP, MAGED2, PUF60, DIAPH1, DIAPH3,
UBA1, NUMA1, HLTF, IQGAP2, GTF2I, RCOR1, API5, MSH2, CKAP5, CSE1L, KPNA1, ACTL6A, PCBP2, TUBB7P, TENT2

Gene set: BL1797 (BCL11A)
